Relations of Homo sapiens GMPR in MSigDB transcription factor motif sets, through Pathway Commons

GMPR has its expression controlled by CDX2; MYOD1; POU6F1; TCF3.